Organism: Gallus gallus
Source: Gene Ontology annotations
Aspect: molecular function
Evidence codes: IEA electronic annotation

Genes annotated directly (1):
- AGXT2 (alanine--glyoxylate aminotransferase 2): enables, IEA

Further genes annotated to more specific terms (11):
GFPT1, CISD1, GPT2, GOT1, AADAT, MGAT4A, GOT2, BCAT1, GFPT2, AGXT, KYAT1

GO term: amino acid transaminase activity
Transfer of an amino group from an amino acid to an acceptor, usually a 2-oxo acid.
Identifier: GO:0140385
Parent terms: is a transaminase activity
Child terms with annotated genes: L-aspartate:2-oxoglutarate transaminase activity (2); branched-chain-amino-acid:2-oxoglutarate transaminase activity (1); L-glutamine:D-fructose-6-phosphate transaminase (isomerizing) activity (2); L-methionine:oxo-acid transaminase activity (1); beta-alanine:pyruvate transaminase activity (1); L-glutamine:phenylpyruvate transaminase activity (1); L-alanine:oxo-acid transaminase activity (4); L-cysteine:2-oxoglutarate transaminase activity (2); glycine:2-oxoglutarate transaminase activity (1)
